NFYB (nuclear transcription factor Y subunit beta)
Homo sapiens, ChEA3 tissue library, lung

Content: genes co-expressed with the factor in samples of this tissue

Co-expressed genes (300):
SELENOF, ZNF22, PNRC2, SEPTIN7, CGGBP1, VPS29, VPS26A, HMGB1, CCDC82, CNOT7, ORMDL1, KGD4, POLR2K, KRCC1, DNAJC8, ASF1A, B2M, FGFR1OP2, SRP9, TMSB4X, GABPA, NSMCE4A, SYF2, ARL13B, TMEM9B,
MEAF6, BDH2, SRSF3, NDFIP1, MOB4, RP11-496H15.2, HNRNPH2, MAT2B, MICU2, SLC35A1, HNRNPDL, H3-3B, ITM2B, GIMAP6, PPP6C, VPS36, EBAG9, RBM18, PSMA4, COMMD3, ANKRD49, CAV1, CAV2, SACM1L, CDC42,
ZDHHC6, ADH1B, TRAPPC13, RBM17, C11orf58, ECHDC1, RALA, RTKN2, REEP5, ISOC1, ANKRD29, TRA2A, LMBRD1, C1D, CDC37L1, MTIF3, ECM2, SELENOP, CYYR1, DCPH1, XPA, VEGFD, NEK7, ZNF24, RAP1A,
ACADM, COQ7, H2AZ2, AIMP1, RP11-693N9.2, HMGN4, TSPAN13, ZCCHC10, B3GNT2, ATG4C, PKIA, DSTN, PSMC6, NPM1P19, FUNDC2, RP11-100N21.1, BTN3A3, SH3GLB1, MTARC2, IKZF5, MTERF2, LTV1, SERINC1, IER3IP1, SUMO2,
NDUFA5, MRFAP1L1, CWF19L2, ANXA3, ZNF25, GIMAP4, ZMYND11, CNBP, SRP14, LEPR, UQCRB, ARGLU1, CIRBP, MYL12A, CLIC5, RP11-51L5.2, ARLN, NIPSNAP3A, COMMD2, LARP7, FBXL3, GIMAP1, GIMAP8, MRPS31, RPA2,
LSM14A, ACTR6, SPCS2P1, RPL35AP26, HMGN2P32, MORF4L1, BCAP29, TMEM243, SUB1, TGFBR3, SPARCL1, PPCS, GNG10, CHMP5, RNF38, CALM1, SNRPB2, GPC3, RPS4XP23, HMGN2, MBD4, PCNP, STXBP3, CYBRD1, SPCS2,
MGP, TADA1, SLIT2, CLK1, PYURF, SLU7, HAUS1, CHURC1, RNF146, FAM204A, RSL24D1, DCTN6, PSMA3, AP001258.5, BTN3A1, ZFAND6, COMMD6, MZT1, OCIAD1, UBL3, PRKAR1A, MFSD8, CETN3, UBE2N, SMC3,
SCP2, SGCG, NPNT, TMEM128, DAZAP2, CALM2, ING4, HMGN1, SUMO1, PFDN5, HLA-E, LSM6, EDNRB, ERG, MCUB, GIMAP7, SKP1, SBDS, EFCAB7, PPP1CB, COX17, CAPZA2, SNX4, CALCOCO2, ZBTB14,
SAR1A, FMO2, NCK1, MRPS14, CYCSP34, ARL6IP5, ING3, ABCA8, VPS26AP1, MIS12, SNX1, UBA5, RPL34, MAOB, PPP2R5A, HDHD2, HPF1, DPT, C18orf32, PCMT1, TMX3, ITM2A, OTULINL, MED7, CBX3,
EMC2, UBE2D2, ZMYM5, TRMT13, TEX30, TBCC, SELENOT, SS18L2, TOX, SETD3, CTSO, KIAA0408, CDC26, FLI1, KBTBD2, RERG, CZIB, ARL2BP, CISD2, SESN1, RCHY1, DNAJC19, DUT, MRPL50, RP11-255H23.5,
RP11-174N3.4, GIMAP5, GTF3A, SH2D3C, ARPC3, SLC71A1, GPBP1, TMEM100, SERTM1, PSMC2, CHMP3, ABHD10, TMEM50A, CELF2, GOLGA7, RP5-1052I5.2, SEC62, PCMTD2, IL33, AKTIP, ARHGEF6, IFIT5, MSL3, OSTC, VPS4B,
TSPAN12, SLC39A8, ZRANB2, EFCC1, PITHD1, SNW1, CEPT1, PPWD1, DEK, RDH14, GLOD4, TMEM230, RAC1P3, ATP5PO, UBE2D3, NDUFAF4, TSN, AK6, GAB3, P2RY14, PARK7, HNRNPH3, CWC22, ELAC1, MTERF3
